# Blood cells, Heart

Organism: Homo sapiens
Source: singleCellBase
Tissue: Heart

Markers, PMID 33149301 (1):
- PTPRC (protein tyrosine phosphatase receptor type C)

Subtypes: Immature blood cells
Papers: Paracrine signalling by cardiac calcitonin controls atrial fibrogenesis and arrhythmia
